Set: haltere morphogenesis (GO:0048735)
Species: Drosophila melanogaster
Database: FlyEnrichr library GO Biological Process GeneRIF
Set type: genes linked to the term through PubMed papers that mention both

Genes (11):
- trx (trithorax)
- Dll (Distal-less)
- Asx (Additional sex combs)
- vg (vestigial)
- wg (wingless)
- rn (rotund)
- tsh (teashirt)
- 44386
- dpp (decapentaplegic)
- Ubx (Ultrabithorax)
- Pp1-87B (Protein phosphatase 1 at 87B)
